Gene set: biliary tract neoplasm
Species: Homo sapiens
Database: Harmonizome dataset GWASdb SNP-Phenotype Associations
Description: A hepatobiliary benign neoplasm located_in the biliary tract. (Human Disease Ontology, DOID_0050625)
Link: http://jjwanglab.org/gwasdb/gwasdb2/gwasdb2/go_trait/HP:0100574
Set type: phenotype
Association: gene-phenotype associations by manual GWAS curation
Measurement: genetic association by data aggregation from genome-wide association and other genetic association studies

Genes (14):
- DCC (DCC netrin 1 receptor)
- CNTN4 (contactin 4)
- KIAA0825 (KIAA0825)
- PSD3 (pleckstrin and Sec7 domain containing 3)
- ATP10B (ATPase phospholipid transporting 10B (putative))
- KIRREL3 (kirre like nephrin family adhesion molecule 3)
- HERC6 (HECT and RLD domain containing E3 ubiquitin protein ligase family member 6)
- PGAP1 (post-GPI attachment to proteins inositol deacylase 1)
- C2orf66 (chromosome 2 open reading frame 66)
- MAB21L4 (mab-21 like 4)
- ERC1 (ELKS/RAB6-interacting/CAST family member 1)
- GRID1 (glutamate ionotropic receptor delta type subunit 1)
- TGFBR1 (transforming growth factor beta receptor 1)
- DSCAML1 (DS cell adhesion molecule like 1)
